# non-syndromic X-linked intellectual disability 107

Organism: Drosophila melanogaster
Source: Alliance of Genome Resources disease annotations
Evidence codes: IEA electronic annotation

A non-syndromic X-linked intellectual disability characterized by mild to moderate intellectual disability that has material basis in heterozygous or hemizygous mutation in CXorf56 on chromosome Xq24.

Associated genes (1):
- CG16865 (uncharacterized protein): implicated via orthology, IEA based on STEEP1 (Hsa)

Identifier: DOID:0112054
Synonyms: INTELLECTUAL DISABILITY, X-LINKED 107; MRX107; XLID107; X-linked intellectual developmental disorder 107; X-linked mental retardation 107
Parent terms: is a non-syndromic X-linked intellectual disability; is a X-linked dominant disease
